GO term: positive regulation of neuroinflammatory response
Species: Canis lupus familiaris
Database: Gene Ontology annotations
Description: Any process that activates or increases the frequency, rate or extent of neuroinflammatory response.
Identifier: GO:0150078
Parent terms: is a positive regulation of inflammatory response; is a regulation of neuroinflammatory response
Regulates: positively regulates neuroinflammatory response
Child terms with annotated genes: positive regulation of microglial cell activation (2)
Aspect: biological process
Evidence codes: IEA electronic annotation

Genes annotated directly: involved in, IEA (5):
MAPK1, PLCG2, NUPR1, TTC1, MMP8

Further genes annotated to more specific terms (2):
TAFA3 TREM2
